MRX8 (Saccharomyces cerevisiae): relations recorded in curated interaction databases

MRX8 interacts with CCR4 (BioGRID) [PMID 29158339].